# regulation of transcription elongation by RNA polymerase II

Organism: Homo sapiens
Source: Harmonizome dataset GO Biological Process Annotations 2023
Set type: biological process
Association: gene-biological process associations from curated gene annotations
Measurement: association by literature curation

Any process that modulates the frequency, rate or extent of transcription elongation, the extension of an RNA molecule after transcription initiation and promoter clearance by the addition of ribonucleotides, catalyzed by RNA polymerase II. (Gene Ontology, GO_0034243)

Genes (78):
- BRD4 (bromodomain containing 4)
- BTBD18 (BTB domain containing 18)
- CCNK (cyclin K)
- CCNT1 (cyclin T1)
- CDC73 (cell division cycle 73)
- CDK12 (cyclin dependent kinase 12)
- CDK13 (cyclin dependent kinase 13)
- CDK9 (cyclin dependent kinase 9)
- EAF2 (ELL associated factor 2)
- EAPP (E2F associated phosphoprotein)
- ELL (elongation factor for RNA polymerase II)
- ELL2 (elongation factor for RNA polymerase II 2)
- ELL3 (elongation factor for RNA polymerase II 3)
- HEXIM1 (HEXIM P-TEFb complex subunit 1)
- HNRNPU (heterogeneous nuclear ribonucleoprotein U)
- INTS1 (integrator complex subunit 1)
- INTS10 (integrator complex subunit 10)
- INTS11 (integrator complex subunit 11)
- INTS12 (integrator complex subunit 12)
- INTS13 (integrator complex subunit 13)
- INTS14 (integrator complex subunit 14)
- INTS2 (integrator complex subunit 2)
- INTS3 (integrator complex subunit 3)
- INTS4 (integrator complex subunit 4)
- INTS5 (integrator complex subunit 5)
- INTS6 (integrator complex subunit 6)
- INTS7 (integrator complex subunit 7)
- INTS8 (integrator complex subunit 8)
- INTS9 (integrator complex subunit 9)
- LARP7 (La ribonucleoprotein 7, transcriptional regulator)
- LDB1 (LIM domain binding 1)
- LEO1 (LEO1 component of Paf1/RNA polymerase II complex)
- MED1 (mediator complex subunit 1)
- MED10 (mediator complex subunit 10)
- MED11 (mediator complex subunit 11)
- MED14 (mediator complex subunit 14)
- MED15 (mediator complex subunit 15)
- MED16 (mediator complex subunit 16)
- MED17 (mediator complex subunit 17)
- MED18 (mediator complex subunit 18)
- MED19 (mediator complex subunit 19)
- MED20 (mediator complex subunit 20)
- MED21 (mediator complex subunit 21)
- MED22 (mediator complex subunit 22)
- MED23 (mediator complex subunit 23)
- MED26 (mediator complex subunit 26)
- MED27 (mediator complex subunit 27)
- MED28 (mediator complex subunit 28)
- MED29 (mediator complex subunit 29)
- MED30 (mediator complex subunit 30)
- MED31 (mediator complex subunit 31)
- MED4 (mediator complex subunit 4)
- MED6 (mediator complex subunit 6)
- MED7 (mediator complex subunit 7)
- MED8 (mediator complex subunit 8)
- MED9 (mediator complex subunit 9)
- NCBP1 (nuclear cap binding protein subunit 1)
- NCBP2 (nuclear cap binding protein subunit 2)
- NELFA (negative elongation factor complex member A)
- NELFB (negative elongation factor complex member B)
- NELFCD (negative elongation factor complex member C/D)
- NELFE (negative elongation factor complex member E)
- PARP1 (poly(ADP-ribose) polymerase 1)
- PWWP2A (PWWP domain containing 2A)
- PWWP2B (PWWP domain containing 2B)
- RECQL5 (RecQ like helicase 5)
- RNF168 (ring finger protein 168)
- RNF8 (ring finger protein 8)
- SIRT6 (sirtuin 6)
- SRCAP (Snf2 related CREBBP activator protein)
- SUPT4H1 (SPT4 homolog, DSIF elongation factor subunit)
- SUPT5H (SPT5 homolog, DSIF elongation factor subunit)
- SUPT6H (SPT6 homolog, histone chaperone and transcription elongation factor)
- TCERG1 (transcription elongation regulator 1)
- VHL (von Hippel-Lindau tumor suppressor)
- WDR43 (WD repeat domain 43)
- ZMYND11 (zinc finger MYND-type containing 11)
- ZMYND8 (zinc finger MYND-type containing 8)

Link: http://amigo.geneontology.org/amigo/term/GO_0034243
